# Dent disease 1

Organism: Mus musculus
Source: Alliance of Genome Resources disease annotations
Evidence codes: IEA electronic annotation

A Dent disease that is characterized by manifestations of complex proximal tubule dysfunction with low-molecular-weight proteinuria, hypercalciuria, nephrolithiasis, nephrocalcinosis, and progressive renal failure and that has material basis in mutation in the CLCN5 gene on chromosome Xp11. Extra-renal involvement is absent.

Associated genes (1):
- Clcn5 (chloride channel, voltage-sensitive 5): implicated via orthology, IEA based on CLCN5 (Hsa)

Identifier: DOID:0081453
Synonyms: DENT1; DENT DISEASE TYPE 1; Hypercalciuric Urolithiasis, X-Linked; Nephrolithiasis 2; Nephrolithiasis, hypercalciuria, x-linked; Nephrolithiasis, Hypercalciuric, X-Linked
Parent terms: is a Dent disease
